# congenital nongoitrous hypothyroidism 9

Organism: Rattus norvegicus
Source: Rat Genome Database disease ontology annotations
Evidence codes: ISO sequence orthology

A congenital hypothyroidism characterized by a small thyroid gland with low free T4 levels and inappropriately normal levels of thyroid-stimulating hormone that has material basis in hemizygous mutation in the IRS4 gene on chromosome Xq22.3.

Genes annotated directly (1):
- Irs4 (insulin receptor substrate 4): ISO from OMIM; ISO from ClinVar PMID:25741868

Identifier: DOID:0111835
Synonyms: CHNG9; IRS4-RELATED CONDITION
Parent terms: is a X-linked recessive disease; is a Congenital Nongoitrous Hypothyroidism
